Organism: Mus musculus
Source: MSigDB 2026.2.Mm, GO biological process

Members (32):
Pde4d, Pde7a, Pde5a, Pde4a, Rbm12, Pde1a, Nucb2, Gm45837, Stk25, Pde8b, Pde7b, Pde4c, Pde6c, Prkar2a, Pde6b, Pde11a, Oprl1, Prkar1a, Pde3b, Pde9a, Rab13, Pde3a, Pde4b, Pde8a, Prkar1b,
Lpar1, Pde1c, Pde1b, Pde10a, Prkar2b, Pkia, Pde6a

Set: GOBP_NEGATIVE_REGULATION_OF_CAMP_PKA_SIGNAL_TRANSDUCTION
negative regulation of cAMP/PKA signal transduction
Exact source: GO:0141162
